# PMC4761963-srep20807-s2.xls-Table S3- 2-Supplementary Table S3- 2 Differentially Up-Regulated Genes By PAX6-b OCT4 KLF4 Transduction 220 Genes

Organism: Homo sapiens
Source: Enrichr library Rummagene signatures
Set type: gene sets mined from supplementary tables of open-access papers
Resource: https://rummagene.com/

Labelled up (264):
CPLX1, TNXB, KCNJ6, KRT76, VGLL1, STAC2, TOGARAM2, VWF, ANKRD45, TH, SULT1A1, RHOF, CST9LP1, WFDC5, CERS1, HBA1, CNIH3, CAPN8, KRTAP27-1, PHOSPHO1, FOXA2, CRHBP, CCDC3, CST9, BGN,
PRELP, PRSS2, SNTA1, TRPM1, TRPC7, TPRG1, IL33R, IL36B, TRIM77, HRNR, KRT10, WDFY4, TRIM49D1, ENDOU, SLC6A7, ACER1, ROBO4, TIPE3, APCDD1, DNASE1L3, HSPB8, PLA2G3, TRIM49, LCE3D, PSCA,
SLURP1, CRYM, PRDM9, HTR3A, PRB1, LRRC69, ODAM, RPTN, TMPRSS11E, LGALS7, KRTAP1-5, KRTAP24-1, ALOX12B, PRH1, MMP13, NTRK2, ERP27, DPEP1, ADAMTS14, NXF3, DNAJC15, LCE3A, SPON2, SPRR1B, CRNN,
KRTAP3-3, SPRR2E, LCE3C, CBY2, TRIM49C, LYPD8, SPINK1, PSG3, KRTAP13-4, ENTREP1, BMP7, THEM5, PSG6, CDSN, SMOX, TRIM51G, PAMR1, PRH2, VSIG10L, KRTAP13-2, PLCG2, PSG9, TNXA, LGALS9C, NMB,
PLBD1, TLX2, CNFN, CYP4B1, PLA2G4D, DGAT2, KRTAP1-3, HS3ST6, KLK1, PPP1R1B, MYL11, CEACAM5, FAM25C, HBA2, LANCL3, LRRC66, RGS9, COL3A1, CAMK1D, TBATA, LGALS9, LYNX1-SLURP2, TMEM151A, PRB3, GAST,
KRTDAP, HAS1, GKN2, SULT1A3, PSG4, AMN, PCSK6, EEF1A2, CPA4, VCAN, KRT13, GDF3, CRCT1, FABP9, FAM43A, SFTA2, LCE3B, ASTN1, CST9L, STAMBPL1, TRIM64B, AQP1, SPRR2A, INS, RARRES2,
PRSS3, FAM25A, PRDM7, SULT1A4, CYP2C18, TAMALIN, TNS1, TRIM43, FETUB, HSD11B2, PSG8, ATP2A3, PTPRH, COL5A2, SPRR2G, CEACAM1, KRTAP13-1, CYP4F22, PRSS3P2, TRIM43B, NKX2-8, SDR9C7, KRT1, EFS, MOB3B,
NTS, CSTA, LGALS7B, KLK15, ALOXE3, TMEM63C, PRSS1, SCGB3A2, SPRR2F, ESAM, TRIM64, TPPP3, BTK, CEACAM7, KRTAP1-1, TMEM191B, TRIM64C, CLIC3, RDH12, SPRR2B, CYP2W1, GPRIN2, SPRR2D, LY6D, SERPINA12,
ASTL, UNC5CL, IGF2, SPINK5, VSIG2, FAM25G, PSTPIP1, RHBG, LTF, TRIM51, FAM178B, PSG1, WFDC12, CEACAM6, TRIM49B, PRB2, BRINP2, CES4A, CD248, SLFNL1, AQP5, TTYH1, CD86, IGFBP6, CRYBA2,
VIPR1, LYNX1, KRT12, PTP4A3, TMEM45A, CRIP3, GDPD3, LCN12, LIPF, LCE3E, SOAT2, SFTPD, TRIM49D2, NOG, KATNAL2, TNNT2, KRT20, DLX3, FBP1, KRTAP1-4, GPR160, PSG7, PHGR1, SLC10A4, SUSD2,
CLDN17, PRB4, SULT1A2, CALB1, LGALS9B, GLRA2, SOD3, SLC26A7, KRT18, SULT1B1, LPCAT4, TMEM191C, CEACAM21, KCNK12

Study: PMC4761963
